Gene set: asthma
Species: Homo sapiens
Database: Harmonizome dataset DISEASES Experimental Gene-Disease Association Evidence Scores
Description: A chronic respiratory disease manifested as difficulty breathing due to the narrowing of bronchial passageways.. Tendency of the smooth muscle of the tracheobronchial tree to contract more intensely in response to a given stimulus than it does in the response seen in normal individuals. This condition is present in virtually all symptomatic patients with asthma. The most prominent manifestation of this smooth muscle contraction is a decrease in airway caliber that can be readily measured in the pulmonary function laboratory.|A form of bronchial disorder with three distinct components: airway hyper-responsiveness (RESPIRATORY HYPERSENSITIVITY), airway INFLAMMATION, and intermittent AIRWAY OBSTRUCTION. It is characterized by spasmodic contraction of airway smooth muscle, WHEEZING, and dyspnea (DYSPNEA, PAROXYSMAL).|A bronchial disease that is characterized by chronic inflammation and narrowing of the airways, which is caused by a combination of environmental and genetic factors resulting in recurring periods of wheezing (a whistling sound while breathing), chest tightness, shortness of breath, mucus production and coughing. The symptoms appear due to a variety of triggers such as allergens, irritants, respiratory infections, weather changes, excercise, stress, reflux disease, medications, foods and emotional anxiety. (Experimental Factor Ontology, EFO_0000270)
Set type: disease
Association: gene-disease associations by integrating evidence from experimental studies
Measurement: genetic association by data aggregation from genome-wide association and other genetic association studies

Genes (90):
ZPBP2, NOTCH4, IKZF3, PBX2, TSLP, CRB1, IKZF4, STAC2, SLC30A8, IL33, USP38, HLA-DQA2, TOP2A, CDK2, HLA-DPA1, HNMT, IL33R, IL18R1, MAGEE1, NRG1, HLA-DOA, PYHIN1, SMAD3, GSDMA, IL2RB,
ANTXR1, ORMDL3, C1orf53, IL6R, SUMF1, EMSY, HLA-DQA1, PDE4D, TUSC3, DENND1B, GAB1, GSDMB, RORA, IL13, SLC22A5, RAD50, PRKAA2, PRKG1, SYNE2, ERO1B, CHCHD2P9, SVEP1, MAP3K2, SPATS2L, PCDH15,
TAF7, PLXNA4, CARINH, SCG3, DCLK1, SLC24A3, ZNF28, DNAJC1, ZNF665, DEUP1, CIMIP1, ACO1, NDFIP1, PCDH9, ZNF644, ANK1, DLEU1, VSIR, CTNND2, CDH23, TBXT, LCE3C, PDE9A, RPL10AP3, AGL,
WDR11, GNGT1, USP15, MPP7, PRKCE, MAVS, NUCKS1, CPO, CNTLN, CSMD1, KANK1, TRPM8, S100B, COL22A1, HERC5
